Organism: Homo sapiens
Source: Harmonizome dataset Reactome Pathways 2024
Set type: pathway
Association: protein-pathway associations from curated pathways
Measurement: association by literature curation

Genes (445):
ADRM1, AGER, AIP, AKT1, ALOX15, ALOX5, ALPK1, ANXA1, ANXA2, APP, ARF1, ATF1, ATF2, BATF, BCL2, BCL2L1, BCL6, BIRC5, BLNK, BOLA2, BRWD1, BTRC, CA1, CANX, CAPZA1,
CASP1, CASP3, CASP8, CBL, CCL11, CCL19, CCL2, CCL20, CCL22, CCL3, CCL3L1, CCL4, CCL5, CCND1, CCR1, CCR2, CCR5, CD36, CD4, CD80, CD86, CDC42, CDKN1A, CEBPD, CFL1,
CHUK, CISH, CLCF1, CNN2, CNTF, CNTFR, COL1A2, CREB1, CRK, CRKL, CRLF1, CRLF2, CSF1, CSF1R, CSF2RA, CSF2RB, CSF3, CSF3R, CTF1, CTSG, CUL1, CXCL1, CXCL10, CXCL2, CXCL8,
DUSP3, DUSP4, DUSP6, DUSP7, EBI3, ELK1, F13A1, FASLG, FBXW11, FCER2, FGF2, FN1, FOS, FOXO1, FOXO3, FPR1, FSCN1, FYN, GAB2, GATA3, GRB2, GSDMD, GSTA2, GSTO1, H3C15,
H3C8, HAVCR2, HCK, HGF, HIF1A, HMGB1, HMOX1, HNRNPA2B1, HNRNPDL, HNRNPF, HSP90AA1, HSP90B1, HSPA8, HSPA9, ICAM1, IFNG, IFNL1, IFNL2, IFNL3, IFNLR1, IKBIP, IKBKB, IKBKG, IL10, IL10RA,
IL10RB, IL11, IL11RA, IL12A, IL12B, IL12RB1, IL12RB2, IL13, IL13RA1, IL13RA2, IL15, IL15RA, IL16, IL17A, IL17C, IL17F, IL17RA, IL17RB, IL17RC, IL17RE, IL18, IL18BP, IL18R1, IL18RAP, IL19,
IL1A, IL1B, IL1R1, IL1R2, IL1RAP, IL1RAPL1, IL1RN, IL2, IL20, IL20RA, IL20RB, IL21, IL21R, IL22, IL22RA1, IL22RA2, IL23A, IL23R, IL24, IL25, IL26, IL27, IL27RA, IL2RA, IL2RB,
IL2RG, IL3, IL31, IL31RA, IL32, IL33, IL33R, IL34, IL36A, IL36B, IL36G, IL36R, IL36RN, IL37, IL38, IL3RA, IL4, IL4R, IL5, IL5RA, IL6, IL6R, IL6ST, IL7, IL7R,
IL9, IL9R, INPP5D, INPPL1, IRAK1, IRAK2, IRAK3, IRAK4, IRF4, IRS1, IRS2, ITGAM, ITGAX, ITGB1, ITGB2, JAK1, JAK2, JAK3, JUN, JUNB, LAMA5, LBP, LCK, LCN2, LCP1,
LGALS9, LIF, LIFR, LMNB1, LRRC14, LYN, MAOA, MAP2K1, MAP2K3, MAP2K4, MAP2K6, MAP2K7, MAP3K3, MAP3K7, MAP3K8, MAPK1, MAPK10, MAPK11, MAPK14, MAPK3, MAPK7, MAPK8, MAPK9, MAPKAPK2, MAPKAPK3,
MCL1, MEF2A, MEF2C, MIF, MMP1, MMP2, MMP3, MMP9, MSN, MTAP, MUC1, MYC, MYD88, N4BP1, NANOG, NDN, NFKB1, NFKB2, NFKBIA, NFKBIB, NKIRAS1, NKIRAS2, NLRC5, NLRX1, NOD1,
NOD2, NOS2, OPRD1, OPRM1, OSM, OSMR, P4HB, PAK2, PDCD4, PELI1, PELI2, PELI3, PIK3CA, PIK3CB, PIK3CD, PIK3R1, PIK3R2, PIK3R3, PIM1, PITPNA, POMC, POU2F1, PPIA, PPP2CA, PPP2CB,
PPP2R1A, PPP2R1B, PPP2R5D, PRKACA, PRTN3, PSMA1, PSMA2, PSMA3, PSMA4, PSMA5, PSMA6, PSMA7, PSMB1, PSMB2, PSMB3, PSMB4, PSMB5, PSMB6, PSMB7, PSMC1, PSMC2, PSMC3, PSMC4, PSMC5, PSMC6,
PSMD1, PSMD11, PSMD12, PSMD13, PSMD14, PSMD2, PSMD3, PSMD6, PSMD7, PSMD8, PSME2, PTAFR, PTGS2, PTK2B, PTPN11, PTPN12, PTPN13, PTPN14, PTPN18, PTPN2, PTPN20, PTPN23, PTPN4, PTPN5, PTPN6,
PTPN7, PTPN9, PTPRZ1, RAG1, RAG2, RALA, RAP1B, RAPGEF1, RBX1, RELA, RHOU, RIPK2, RORA, RORC, RPLP0, RPS27A, RPS6KA1, RPS6KA2, RPS6KA3, RPS6KA5, S100A12, S100B, S1PR1, SAA1, SDC1,
SEM1, SERPINB2, SHC1, SIGIRR, SKP1, SMAD3, SMARCA4, SNAP25, SNRPA1, SOCS1, SOCS2, SOCS3, SOCS5, SOD1, SOD2, SOS1, SOS2, SOX2, SQSTM1, STAT1, STAT2, STAT3, STAT4, STAT5A, STAT5B,
STAT6, STX1A, STX3, STX4, STXBP2, SYK, TAB1, TAB2, TAB3, TALDO1, TBK1, TCP1, TEC, TGFB1, TIFA, TIMP1, TNF, TNFRSF1A, TNFRSF1B, TNIP2, TOLLIP, TP53, TRAF2, TRAF6, TSLP,
TWIST1, TXLNA, TYK2, UBA52, UBB, UBC, UBE2N, UBE2V1, USP14, USP18, VAMP2, VAMP7, VAV1, VCAM1, VEGFA, VIM, VRK3, YES1, YWHAZ, ZEB1

Gene list: Signaling by Interleukins
Link: https://reactome.org/PathwayBrowser/#/R-HSA-449147
